lamin filament
Bos taurus, Gene Ontology annotations

Any of a group of intermediate-filament proteins that form the fibrous matrix on the inner surface of the nuclear envelope. They are classified as lamins A, B and C.

Identifier: GO:0005638
Synonyms: type V intermediate filament
Parent terms: is a intermediate filament; part of nuclear lamina
Aspect: cellular component
Evidence codes: IBA biological aspect of ancestor; IEA electronic annotation

Genes annotated directly (3):
- LMNB1 (lamin B1): located in, IEA
- LMNTD2 (lamin tail domain containing 2): is active in, IBA
- NARF (nuclear prelamin A recognition factor): is active in, IBA
